phosphoamidase activity
Homo sapiens, Gene Ontology annotations

Catalysis of the reaction: N-phosphocreatine + H2O = creatine + phosphate.

Identifier: GO:0050187
Parent terms: is a hydrolase activity, acting on phosphorus-nitrogen bonds
Aspect: molecular function
Evidence codes: IEA electronic annotation; ISS sequence or structural similarity

Genes annotated directly (1):
- ALPL (alkaline phosphatase, biomineralization associated): enables, IEA; ISS (occurs in brown adipose tissue; part of futile creatine cycle; positively regulates adaptive thermogenesis); ISS (occurs in brown adipose tissue; part of futile creatine cycle; positively regulates adaptive thermogenesis; has input N-phosphocreatinate(2-); has output creatine zwitterion); ISS
